microRNA set: Ddit4
Species: Mus musculus
Database: miEAA, miRTarBase mature

microRNAs (5):
mmu-miR-149-5p, mmu-miR-181a-5p, mmu-miR-221-3p, mmu-miR-30e-5p, mmu-miR-26a-5p
